Gene set: Atypical Parkinsonism
Species: Homo sapiens
Database: Harmonizome dataset DisGeNET Gene-Disease Associations
Link: https://www.disgenet.org/browser/0/1/0/C4302185
Set type: disease
Association: gene-disease associations curated from genetic association studies
Measurement: genetic association by data aggregation from genome-wide association and other genetic association studies

Genes (30):
TBP, VPS26A, PLA2G6, FMR1, PRNP, PRKN, PSPH, LY6E, CSF1R, ATXN2, ATP13A2, SYNJ1, C9orf72, REG1A, SNCA, MSMB, ATXN3, GRN, LGALS1, ATXN8, PSPN, BPIFA2, LRRK2, VPS35, STXBP3,
SMUG1, APOE, CIT, MAPT, RIDA
